# cellular response to glucocorticoid stimulus (GO:0071385)

Organism: Rattus norvegicus
Source: miEAA, GO Annotations indirect mature

microRNAs (9):
rno-miR-130a-3p, rno-miR-290, rno-miR-29a-3p, rno-miR-30a-5p, rno-miR-30b-5p, rno-miR-30c-5p, rno-miR-30e-5p, rno-miR-31a-5p, rno-miR-382-5p
